glomerular mesangial cell development
Rattus norvegicus, Gene Ontology annotations

The process whose specific outcome is the progression of a glomerular mesangial cell in the kidney over time, from its formation to the mature structure.

Identifier: GO:0072144
Parent terms: is a epithelial cell development; is a mesangial cell development; part of glomerular mesangial cell differentiation
Child terms with annotated genes: metanephric glomerular mesangial cell development (1)
Aspect: biological process
Evidence codes: IEA electronic annotation; ISO sequence orthology

Genes annotated directly (4):
- Acta2 (actin alpha 2, smooth muscle): involved in, IEA; ISO
- Foxc2 (forkhead box C2): acts upstream of or within, ISO
- Gpr4 (G protein-coupled receptor 4): acts upstream of or within, ISO
- Notch1 (notch receptor 1): involved in, IEA; ISO

Further genes annotated to more specific terms (1):
- Pdgfb (platelet derived growth factor subunit B)
